defense response to other organism
Canis lupus familiaris, Gene Ontology annotations

Reactions triggered in response to the presence of another organism that act to protect the cell or organism from damage caused by that organism.

Identifier: GO:0098542
Parent terms: is a defense response; is a response to other organism
Child terms with annotated genes: defense response to protozoan (3); xenophagy (2); defense response to symbiont (381)
Aspect: biological process
Further genes annotated only to more specific terms: 383
Evidence codes: IEA electronic annotation

Genes annotated directly (2):
- IRF8 (interferon regulatory factor 8): involved in, IEA
- LYST (lysosomal trafficking regulator): involved in, IEA
